# microtubule anchoring at microtubule organizing center

Organism: Mus musculus
Source: Gene Ontology annotations
Aspect: biological process
Evidence codes: IBA biological aspect of ancestor; IMP mutant phenotype

Any process in which a microtubule is maintained in a specific location in a cell by attachment to a microtubule organizing center.

Genes annotated directly (2):
- Bicd1 (BICD cargo adaptor 1): involved in, IMP PMID:19825938; IBA
- Bicd2 (BICD cargo adaptor 2): involved in, IMP PMID:19825938; IBA

Further genes annotated to more specific terms (11):
- Nin (ninein)
- Pcm1 (pericentriolar material 1)
- Ccdc68 (coiled-coil domain containing 68)
- Hook3 (hook microtubule tethering protein 3)
- Ninl (ninein-like)
- Ccdc120 (coiled-coil domain containing 120)
- Dctn1 (dynactin 1)
- Kif3a (kinesin family member 3A)
- Bbs4 (Bardet-Biedl syndrome 4)
- Cep19 (centrosomal protein 19)
- Map1s (microtubule-associated protein 1S)

Identifier: GO:0072393
Synonyms: microtubule anchoring at microtubule organising centre; microtubule anchoring at MTOC
Parent terms: is a microtubule anchoring
Child terms with annotated genes: microtubule anchoring at centrosome (11)
